Organism: Homo sapiens
Source: miEAA, GO Annotations indirect mature

microRNAs (43):
hsa-let-7a-5p, hsa-let-7b-5p, hsa-let-7c-5p, hsa-let-7d-5p, hsa-let-7e-5p, hsa-let-7f-5p, hsa-let-7g-5p, hsa-let-7i-5p, hsa-miR-1252-3p, hsa-miR-146a-3p, hsa-miR-15a-5p, hsa-miR-16-5p, hsa-miR-182-5p, hsa-miR-193b-3p, hsa-miR-196a-5p, hsa-miR-202-3p, hsa-miR-29c-3p, hsa-miR-301a-5p, hsa-miR-301b-5p, hsa-miR-31-5p, hsa-miR-3174, hsa-miR-3646, hsa-miR-3921, hsa-miR-3942-3p, hsa-miR-4311,
hsa-miR-4320, hsa-miR-4458, hsa-miR-4500, hsa-miR-4649-3p, hsa-miR-4653-5p, hsa-miR-5000-5p, hsa-miR-5008-5p, hsa-miR-5089-5p, hsa-miR-5100, hsa-miR-5680, hsa-miR-6089, hsa-miR-619-5p, hsa-miR-6504-3p, hsa-miR-6506-5p, hsa-miR-6809-5p, hsa-miR-7162-3p, hsa-miR-8485, hsa-miR-98-5p

microRNA set: carboxy-lyase activity (GO:0016831)
